positive regulation of nodal signaling pathway involved in determination of lateral mesoderm left/right asymmetry (GO:1900224)
Mus musculus, miEAA, GO Annotations indirect mature

microRNAs (16):
- mmu-miR-124-5p
- mmu-miR-1264-3p
- mmu-miR-140-3p
- mmu-miR-15a-5p
- mmu-miR-17-5p
- mmu-miR-18a-5p
- mmu-miR-18b-5p
- mmu-miR-26a-5p
- mmu-miR-329-3p
- mmu-miR-335-3p
- mmu-miR-362-3p
- mmu-miR-466f-3p
- mmu-miR-466q
- mmu-miR-467f
- mmu-miR-497b
- mmu-miR-669c-3p
